# POU5F2 (POU domain class 5, transcription factor 2)

Organism: Homo sapiens
Source: ChEA3, GTEx co-expression library
Content: the 300 genes whose expression follows the factor's most closely across GTEx samples

Co-expressed genes (300):
C1orf94, TMEM225B, CCDC42, TMPRSS12, SPINK2, MCHR2-AS1, DNAAF8, POM121L12, PPP3R2, PRPS1L1, UBE2L5, SLC9B1, PFN4, ADAM2, RNF113B, ZMYND10, RPL10L, HDGFL1, YBX2, C1orf56, ADAM30, LINC02901, ACRBP, FAM170A, IL13,
FAM186B, SLCO6A1, DYDC1, C16orf95, CETN1, BIRC8, PABPC3, CMTM2, LEF1-AS1, ZPBP, PRKACG, LDHC, ROPN1, PPP1R2B, ADAM18, CATSPERG, CATSPERD, GJA8, RBMXL2, MARCHF11, RSPH6A, RNF126P1, ROPN1L, IZUMO4, TKTL2,
MORC2-AS1, TSACC, USP29, TBL2, SYCE3, LRWD1, LINC01210, CHCT1, ACR, LINC01191, AGBL5, TMEM202, POM121L2, KDM4D, PDHA2, KRT18P55, HSF5, RBAKDN, WDR87, ZPBP2, SEPTIN12, SPATA4, MGAT4D, NUP210L, SPATA16,
CFAP184, ODF4, MYADML, TPD52L3, GTSF1, EFCAB5, SPATA8, SLC6A16, CCDC87, REC114, KIF4B, DRC10, DSCR8, ROPN1B, MIR663AHG, C16orf90, TCP10L, CATSPERZ, RNF32, MROH2B, C9orf43, GK2, RPL39L, CFAP53, AURKC,
LINC00905, SIGLECL1, CCDC62, SPDYA, FAM225A, SAYSD1, ADAM32, SHCBP1L, C1orf167, MARCHF10, LINC01872, DYNLRB2, KRABD1, RPGRIP1, TTC29, CCDC158, BOLL, SPATA17, LINC01486, TCP10L3, ABHD1, TTLL13, PHF7, SPATA22, GLB1L,
COX7B2, ANKRD7, RIBC2, PIH1D2, TERB2, CT62, CFAP206, LINC00837, LINC01016, BOD1L2, CCDC136, PAPOLB, ERICH6, LINC01815, BTG4, SPATA33, MAEL, DRC5, ZC2HC1C, CAPN11, LRIT1, BRDT, CCDC83, TUBA3C, COX8C,
CATSPERT, CCDC38, GGN, CCT6B, DRC7, REXO5, LINC00567, C9orf57, CFAP210, STKLD1, ODAD4, FAM228A, ODF2, TCAM1P, LINC00301, TULP2, TCP11, RUVBL2, EXD1, LYZL2, LRRIQ3, SPACA1, ALKBH7, SLC25A2, CATSPERE,
TESMIN, PDZD9, DEUP1, FAM225B, CALR3, C22orf23, PPM1G, H3-5, ADAD2, TTC21A, OPN5, SPA17, C11orf65, FTMT, PHKG2, FNDC11, ADAD1, LYZL1, SSMEM1, DNAJC5G, PCYT2, SOX30, TEKT3, UBE2E2-DT, ZFAND4,
HSF2BP, SPATS1, AXDND1, SCP2D1-AS1, LCA5L, NDUFAF3, CCDC157, SMG7-AS1, PCSK4, LRRC36, ACRV1, LINC01206, LINC00879, FKBP6, TBATA, SYNGR4, DMRTB1, CCDC110, DDI1, SPATA31G1, HORMAD2, DUSP15, UBE2U, EID3, KIF9,
CCDC182, DNAH8, INSL6, NUTM1, CASC16, DKKL1, HIGD2B, SAMD15, MYCBPAP, C16orf96, FAM221B, SPESP1, CCNA1, CCDC89, SUN5, EFCAB6, IQUB, PGK2, LRRC18, LINC00690, TSGA13, EQTN, LINC02583, TEX38, SRRM2-AS1,
RNF148, TSBP1, RAB11FIP5, MRGBP, SPACA4, LYZL4, GPR137, KLHL10, CFAP107, GKAP1, PRSS54, LRRC27, TMEM210, CDIPTOSP, CCDC27, TTLL5, CATSPER4, LINC02318, FRG2KP, LINC01304, SPACA3, SUN3, F11-AS1, TMEM270, SPACA7,
FAM217A, STARD6, BRWD1-AS2, GK3, LINC02475, IZUMO2, CCDC116, CIMIP4, CCER1, RGPD4-DT, FBXO24, C4orf17, SPATA31F1, LINC00692, PKDREJ, PHACTR2-AS1, TSGA10IP, C12orf42, RGSL1, FBXW5, TBC1D21, LINC00658, APH1B, TMCO2, ZNRF4
